histone methylation (GO:0016571)
Caenorhabditis elegans, WormEnrichr library Coexpression Predicted GO Biological Process 2018

Set type: genes predicted for the term from their co-expression with genes already linked to it

Genes (126):
aap-1, ani-1, ani-2, apc-1, aspm-1, athp-2, atl-1, bmk-1, C17G10.1, catp-6, cdk-11.1, cep-1, cid-1, cku-70, clk-2, coh-3, coh-4, cpsf-3, cyp-31A3, czw-1, dcr-1, ddb-1, ddx-17, dna-2, dog-1,
drh-3, drp-1, ego-1, elpc-1, eri-1, exo-1, F25G6.9, F52C6.3, F56D2.2, fan-1, fcd-2, glp-1, gon-4, gro-1, hcf-1, hcp-4, him-1, him-17, hira-1, hsr-9, htp-3, icp-1, imb-2, imb-3, immt-2,
ints-2, ipla-3, isw-1, K12D12.5, klp-19, lex-1, lin-35, mat-3, mcm-10, mcm-4, met-2, mre-11, msh-2, msh-5, msh-6, mtr-4, mus-101, mut-7, nfi-1, nmy-2, nol-9, nop-1, npp-10, npp-14, npp-15,
npp-21, npp-3, npp-5, npp-6, nrde-1, parg-1, parn-1, pash-1, pgap-1, pigg-1, plk-1, pold-1, pole-1, polq-1, prg-1, puf-12, R05D3.12, rad-50, rad-51, rcor-1, rcq-5, rgr-1, rnr-1, rod-1, rpa-1,
rrf-3, rtel-1, scc-1, sep-1, shq-1, sin-3, smc-4, smg-3, smgl-2, spd-2, spd-5, spt-16, such-1, T16G12.6, tbcd-1, teg-4, tftc-3, tim-1, toe-1, tpp-2, tra-2, wee-1.3, wrn-1, zen-4, ztf-8,
zyg-9
